MYC MEL cell line mm9
Mus musculus, Enrichr library ENCODE TF ChIP-seq 2015

Set type: target genes near binding peaks of a transcription factor in ChIP experiments
Resource: http://genome.ucsc.edu/ENCODE/downloads.html

Genes (1999):
A630001G21Rik, Itgb2, Pecr, Zfp317, Snora78, 1810014B01Rik, Polr3g, Lsm4, Rplp0, Cryl1, H2-M3, Timm10, Faf1, Peg13, Sltm, Cmtr2, Wipf2, Ttc13, Ddx42, Glb1, Ddx55, Acap3, Trnt1, Psg16, Tmem125,
Taf4b, Cdca2, Dph7, Smarca4, Ppt2, Zfp593, Slc39a6, Xrn2, Nip7, Zbed5-ps, Atp8b3, Vcpkmt, Rad51ap1, Mir713, Eif3b, Zfp94, R3hcc1, Gtf2f2, Slc25a19, Stx12, Lamtor1, Uba5, Pes1, Polr1b, Nhp2,
Romo1, Snhg10, Acvr2b, St3gal1, Pus3, Mettl23, Lrrc59, Ralbp1, Tmem220, Eno1b, Pcsk9, Cks1b, Map2k6, Maea, Gpalpp1, Gemin6, Ddx3x, Ints7, Trim39, Ppargc1b, Catsper2, U2surp, Ptpdc1, Ccnd3, Dph6,
Kdm5d, Zfp213, Cope, Mettl3, Elob, Patz1, Tcof1, Gnl3l, Bag5, Meiob, Prelid2, Tedc2, Gmip, Wdr13, Adk, Armc1, Dtd1, Hdlbp, Pqbp1, Fars2, Eny2, BC023829, Dync2i2, Sf3b4, Snhg7,
Rpusd2, Slc25a26, Rtel1, Gm12191, Nars2, Slc25a45, Rnaseh2b, Prorp, Fbxl12, Eif2s1, Rfc1, 1700102H20Rik, Ntmt1, Ilf3, Crlf3, Atmin, Eef1a1, Akr1b1, Uck1, Ttc17, Dkc1, Lamtor2, Dguok, Kat2a, Slc25a53,
Arf1, Pmf1, Hnrnpdl, Rps6, Psat1, Med11, Mir484, Slc16a1, Utp4, Nek6, Ercc8, Shq1, Rbm14, Mrpl43, Tmem185b, Psmd9, Ctu2, Eif2b1, Dph2, Kyat1, Kat14, Aldh9a1, Pim3, Jmjd8, Pkm,
Utp20, Rps5, Uqcrq, Abcc4, Gm11696, Agtr1a, Rpl10a, Ikbkg, Trpc2, Lactb2, Ssb, Xrcc5, Isy1, Tspan4, Zdhhc12, Mipol1, Uso1, Atr, Ccdc191, Urm1, Ecd, Susd1, Gart, Eif3h, Rsph3a,
Thumpd1, Exosc1, Lrrc51, Mbtps2, Icam2, Plekhj1, Nt5c, Lyrm7, Abcd3, Ddost, Hnrnpa1, Aurkb, Gk, Lamp2, Nle1, BC004004, Smg9, Nme6, Rhebl1, 2900005J15Rik, Snx20, Mettl2, Ring1, Snora44, Skic3,
Tamm41, Tefm, Tsr1, Sh3bgrl, Sugt1, Prmt3, Pfn4, Guk1, Top1, Mideas, Lyrm9, Tnrc6c, Tmed1, Msl3, Gps2, Apex2, 1700028E10Rik, Psma4, Myo19, Angptl4, Tcam1, Huwe1, Noc4l, Tmem167b, Ddx11,
Vps11, Rbm25, AU019823, Arf6, Mcph1, Atp6v0e, Mepce, Adck1, Dimt1, Rps3, Park7, Abcb8, 5430416N02Rik, Ap1s3, Gusb, Slc33a1, Mcee, Slc39a11, Elmod3, Mir1934, Sae1, Arpc3, Sf3a2, Tmem230, Xrcc4,
1500015A07Rik, Lztfl1, Ubl7, Eif3g, Hexd, Lyar, Heatr1, Imp4, Psph, Nxt2, Trappc6a, T2, Ap3d1, Rpf1, Rbmx, Mcm8, Pgghg, Snord65, Rrn3, Hspg2, Rnf121, Gtpbp3, Trip13, Cdk11b, Gtf3c4,
Amd2, Aqp11, Psmc5, Alkbh1, Akap8, Tdrd9, Poldip2, U2af2, Aarsd1, Gm6329, Exosc7, Nono, Tmed7, Hdac8, Tcp1, Uhrf1, Nop58, Snapin, STRA13, Fgfbp3, Mrto4, Eci1, Dbt, Clec10a, Msantd2,
2610318N02Rik, 5730403I07Rik, Cwf19l2, Yipf3, Spout1, Grhl1, Rrp36, Uba1, Pdia4, Ptcd2, Slc25a1, Prag1, Rpl36al, Rpl36a, Mrpl18, C1qbp, Snord99, Phb1, Eif2a, Atf6b, Ndufaf2, Mbtd1, Gata3un, Tsacc, Pgk1, Aurkaip1,
Snrpa, Hars2, 6030468B19Rik, Swsap1, Eef1b2, Atp5mg, Mthfd1l, Hsd17b8, Pwp2, Elp2, Trmo, Ube2l3, Mrps35, Trim11, Pheta2, Fads6, Dph1, Ppp1r8, Magt1, Rtcb, Tex22, Rnf17, Asb15, Elp6, Ndufb5,
Cop1, Pus1, Yars1, 2410002F23Rik, Ccdc9, Utp14a, Tdrd3, Trim65, Golga2, Fubp1, Cct4, Slc35a4, Banf1, Tnfaip1, Rnps1, Rcl1, Cbx5, Elac2, Rbm4, Ccdc137, Tbc1d17, Vma21, Srfbp1, Riox1, Anapc13,
Ttc9c, Etf1, E4f1, Dtl, Vma22, Rps21, Dus3l, Jpt2, Farsa, Riok2, Nup214, Rab5a, Surf6, Utp11, Tmem33, Tmem169, Mrpl1, Wdr75, Psmg4, Rcc1, Nup54, Safb, Ppil1, Rbm3os, Eif4g1,
Ptrhd1, Atxn2, Ak3, Capn10, 1700084E18Rik, Dnajb4, Tor1b, Ddx56, Aph1c, Coq8a, Trap1a, Nol6, Per2, Rpl18a, Adamts10, Ppa1, Nup155, Bop1, Cct5, Zfp566, BC048644, Zc3h10, Taf1c, Dnph1, Swi5,
AI462493, Abcf1, Mrpl23, Fam185a, Kdm8, Slc30a6, BC068281, Trmt61a, Nudcd1, Nufip1, Gm15408, Ruvbl1, Zfp53, Hyou1, Galk1, Mnt, Ssr4, Fastkd3, Ifi35, Amd1, Iars1, Phb2, Fam151b, Mrps30, Ndufa8,
Ubac2, Ankle1, Entpd6, Pdk3, B930059L03Rik, Rdh11, St13, Shfl, 1700001G11Rik, AW209491, Pck2, Rpl34-ps1, Ogfod3, Supv3l1, Abhd16a, Steep1, Abhd11, Zrsr2, Ebna1bp2, Rpl41, Trp53, Wdfy1, Gnpat, Odad4, Snd1,
Zc3hav1l, Nedd8, Klhdc4, Snrpd1, B130034C11Rik, Jagn1, Fancf, G730013B05Rik, Zfp101, Map1s, Mtfmt, Srpra, 2310034G01Rik, Dhx9, Wdr25, Glo1, C130036L24Rik, Nudc, Alg9, Prdx5, Wdr3, Sod2, Fundc2, Pgrmc2, Zpbp,
Sil1, Abcc10, Trmt6, Slc25a22, Glrx5, Btg3, Nckap5l, Gm6644, Polr1a, Secisbp2, Per1, Isg20l2, Snapc4, Tut1, Mis18bp1, Cc2d1b, Ube3a, Trim28, Vps16, Hdac10, Rpl13, BC016423, Sec24c, Timm17b, Ftsj1,
Slc35e4, Pusl1, Nbdy, Dhps, Coa4, Wdr81, Lrpprc, Akt1s1, Cox20, Rnf113a1, Manba, Champ1, Snrpc, AY074887, Cfap57, Adnp, Mtg1, Exosc2, Mettl8, Tango6, Cdpf1, Shroom1, Ss18, Pak6, Atp6v0c,
Wdr55, Pus7l, Pet117, Vps8, Crls1, Trap1, Prpf3, Adat3, Utp23, Pcsk4, Cpox, Yju2, Terf2ip, Map3k10, Fkbp11, Rsl24d1, Rnmt, Irak4, Shmt1, Slc5a6, Espl1, Anapc15, Siral2, Lamtor4, Mri1,
Tbc1d7, Atf7, Cstf2, Timm9, Sap30, 2700049A03Rik, Osgep, Ppp4r3b, Sbds, Mrps9, Pfas, Zfp36l1, Nob1, Pibf1, Eif2s3x, Mmut, Supt3, TAZ, Usp16, Eif4e2, Parp11, Ptbp1, Gpank1, Ddx51, Snora21,
Tars2, Ankra2, Psmg3, Tmem205, Srrm1, Zfp27, Mettl1, Gm10432, Cabyr, Smcr8, BC024978, Zbtb49, Dazap1, Ptov1, Rpl39, Acat1, Mrpl20, Cnpy3, Bcs1l, Get1, Emc1, Tuba1b, Zc3h6, Ly6g6f, Scaf8,
Gpn3, Pex12, Eaf1, Pbdc1, Nop53, Csnk2b, Cib1, Tpi1, Dcaf11, Tmem41a, Cd320, Pacc1, Tprg1l, Trappc4, Elovl5, Stc2, Akap8l, D030028A08Rik, Cct7, Pdss1, Vps26c, Mtrex, Snora61, Cyb5b, U2af1,
Rpl10, Fbxl6, Cdkl3, Anapc10, Gtpbp6, Zfp719, Wdr83, Gtf2f1, Zfp280d, Pisd-ps2, Mgat2, Pik3c3, Abcb7, Lemd2, Ruvbl2, Atp5mc1, Rpl7, Chd1l, Gm20756, Pnpla7, Arhgap1, Cyp2u1, BC055111, Polr2l, Cep192,
Nktr, Commd5, Atp6ap1, Smg5, 2610020C07Rik, Eef1d, Rad51b, Adi1, Prpsap1, Atp5mc2, Ndufa5, Irag2, Acy1, Bid, Sft2d2, G6pc3, Rps28, Dpp8, Psma5, Samm50, Smyd2, Snrpg, Tnpo3, Mecr, Mir301b,
Fn3krp, Fcgr1, Napa, Htatsf1, Dtwd1, Lyrm4, Rwdd1, Agpat5, Cbs, Arsg, Sir2l1, Prelid3a, Sh3bp5l, Ntpcr, Ipo4, Mitf, Rps8, Sgf29, Kctd13, Slc30a5, Carm1, Ttc27, Abl2, Zfp142, Mrpl47,
Atp7a, Poc5, Lnx2, Rps26, Thap6, Oxnad1, Alg1, 0610040B10Rik, Comtd1, Soat2, Mrpl54, Wdr4, Gm16023, Coa8, Abcb6, Thrap3, Pisd, Ptrh2, Tgif1, Polr1e, Nsun2, Nop56, Cks2, Tent2, Slc25a37,
Atp5f1a, 1700018L02Rik, Ahsa1, Cdca8, Utp25, Twnk, Cuta, Micos13, Vps52, Cfap68, Ippk, Metap1d, Hspa14, Krtcap2, Emg1, Ndufa3, Kpna1, Trit1, Mrpl30, Alyref2, Eif1a, Zfp160, Xpnpep3, Coil, Tbc1d15,
Dhrs13, Snhg20, Cpsf1, Ybx1, Pigw, Clns1a, Polr3b, Rpusd4, Arhgap30, Emilin2, Arrb2, Ccdc86, Hsp90ab1, Prdx4, Ankmy2, Cdk7, Parp6, Nme2, Zc3h13, Dok2, Chmp1b2, Ppil3, Mpc1, Ran, Hnrnpm,
Foxred1, Rprd2, Reep6, Slc51a, Usp36, Trmt112, Naa16, Qtgal, G3bp1, Slc52a2, Ogt, Rab10os, Tagln2, Aifm1, Mtmr6, Bloc1s6, Senp5, Kars1, Kdm5a, Eif2ak1, Ammecr1l, Anapc5, Sephs2, Acsf2, Khdc4,
Pcyox1, Pex39, Gaa, Gtpbp4, Canx, Lrrc45, Trim35, Med18, Mydgf, Rrp9, Rpl34, Bloc1s3, Nfkbil1, Eno1, Ddb1, Rida, Marf1, Tasp1, Clpp, Rpl4, Aasdh, Snord15a, Ccdc126, Zbtb6, Srsf7,
Ccdc22, Rps18, Nmrk1, Prss41, Ddx23, Atp6v1g2, Ninj1, Hnrnph1, Pms2, Ramac, Hspa9, Faap100, Ift38, Pelp1, Aatf, Shcbp1l, Ergic1, Cd55b, LOC666331, Rexo2, Uqcc6, Ndufb4, Snora7a, Gpatch4, Hcfc1r1,
Tnpo2, Ankrd10, Tmed2, Gnl2, Max, Znrf3, Pmm2, Pum2, Gemin5, Dnaaf10, Paxbp1, Zbtb9, Tfb1m, Tomm6, Yars2, Ubap2, Ecsit, Wars1, Nup43, Adm2, 2700099C18Rik, Rack1, Pank1, Ppp1r36dn, Trp53cor1,
2310068J16Rik, Hmmr, Zfp13, Jmjd6, Dmac2, Med17, Armc9, Mak16, Ptrh1, Aspscr1, Ly96, Slc1a4, Cog8, Vapa, Ncoa4, Gpam, Nop16, Timm8a1, 1110065P20Rik, Cetn3, Pus7, Otulin, Sac3d1, Gm15772, Adh5,
Lsm7, AI413582, Pdia2, Dcaf17, E2f3, Ciart, Ubash3a, Birc6, Ttc16, Creb1, C1rl, Rsl1d1, Lrrc40, Zpr1, Bora, Ftsj3, Vapb, Dnajc16, Ifi47, Nkiras1, Srp72, 1810055G02Rik, Cfdp1, Hnrnpr, Hgh1,
Cct3, Brat1, Uqcc2, A230072C01Rik, Wipi2, Foxk1, Pycr1, Elovl3, Cenpq, Myl12a, Frat2, Fbxl12os, Gtf2ird2, C030006K11Rik, Wdr38, Gm16062, Slc39a14, Zmpste24, Papola, Ppp2r3c, 4930549G23Rik, Pcx, Pfkm, D2hgdh, Pfdn2,
Arhgap11a, Zfp64, Srsf3, Irf9, Gys1, Mrpl50, Mtor, Ptcd3, Clint1, Radx, Ddx10, Cluh, Atxn7l2, Ppat, Ap1m1, Rpl27, Kif11, Gfm2, Tceanc, Slc52a3, Mc1r, BC048403, Dusp1, Slc25a33, Osbpl2,
Cct6a, Kif20b, Slc25a44, Cstf1, Pcbp1, Gns, Rbm34, Lonp1, Ccnd2, Zbed6, Entpd4, Cdh15, Araf, Det1, Mllt1, Fnta, Atg5, Gid4, Cwc22, Zer1, Actr8, Terc, Csnk2a1, Cox7b, Nme1,
Slc25a32, Rpl29, Babam2, Zc3h11a, Prodh, Arsk, Nol8, Aimp2, Gm15545, B3galt4, Rars1, Gm16853, Ca12, Golim4, Btf3, Eef2, Stt3b, Mrps16, Tfb2m, Sgo1, Prdm4, Cmss1, AI480653, Dpagt1, BC026590,
D330041H03Rik, Lsg1, Ints15, Vars1, Tbrg4, Adpgk, Map2k3os, Slc25a29, Kdm4b, Polr3d, Dcps, Ddx3y, Kxd1, Gnb1l, Tef, Khdrbs1, Ferry3, Gar1, Nop10, Mir3091, Urgcp, Gtf2h3, Dkkl1, Itfg2, Arl6ip6,
Rbm10, Set, D130020L05Rik, Dcun1d5, Nr2c2ap, Brd9, Ssu72, Pradc1, Zc3h8, Timm21, Tspyl3, Heatr3, Enoph1, Senp1, Ola1, Rad23b, Nudt9, Mga, Ift140, Wdr73, Poglut2, Hmgxb3, Slc25a5, Zfp202, Cabin1,
Nfix, Hormad2, St6galnac4, Rpl15, Particl, AI427809, 4930455D15Rik, Dus4l, Tomm70a, Naa10, Alg8, Uty, Slc26a6, Ripk3, Mettl5, Tzmp1, 2810408A11Rik, Osm, Nop2, Cd274, Dhodh, Zfp389, 2010204K13Rik, Psmb4, Pdcd11,
Abraxas1, Unk, Ythdf1, Rpl11, Nup85, Cox5a, Trappc10, Utp15, Chchd1, Pinx1, Mfsd12, Ribc1, Cul7, Npat, Pitrm1, Atad3aos, Neurl4, Rpph1, Cage1, Mir1945, Diaph1, Mafk, Nras, Sppl2b, Ubxn11,
Ppan, 3110009E18Rik, Uprt, Nrp, Stub1, Flcn, Gm7334, Dhx37, Mthfd1, Ccnl2, Slc30a7, L3mbtl2, Txnrd2, Map7, Rheb, Eef1e1, Nek4, Gm1976, Wdr24, Cops7a, Senp2, Ddx54, Aste1, Polr2h, Tmem69,
Grpel2, Ifitm2, Rps6kb1, 1700113A16Rik, Kifc1, Cdk20, Mt2, Tomm6os, Cand1, Dtymk, Eif4e, Dnaja3, Snrpd3, Calr3, Mre11a, Uqcc1, Nol11, Cnst, Impdh1, Ndor1, Trmt10c, Nme4, Slc39a9, Nek11, Ldha,
Pfkp, Eif2b5, 4930502E09Rik, Pbk, Ndufaf4, Ap3m1, Rcsd1, D17H6S53E, Pex6, Taf8, Trim16, Psen1, Nasp, Hspa8, Chtf8, Mir1938, 1700030K09Rik, Rpp40, Eif5b, Luc7l3, Lmna, Dph3, Daxx, Mettl4, Fdxacb1,
Zfp446, Eif1ax, Rps25, Ubp1, Zfp84, Dhx29, Macrod1, Snai1, L2hgdh, Atp5mk, H13, Septin2, Eif3i, Zfp607b, Surf1, Tsfm, Stag2, Ampd2, Spsb3, Cenpp, Pced1a, Slc25a21, Fbxl5, Mpdu1, Prmt7,
Rangrf, Tshz1, Zfp933, B3gnt2, Pop1, Hspbap1, Abce1, Alg3, Ddx49, Atp6v1f, Atm, 1700037C18Rik, Rps27a, Supt16, Zfp219, C030016D13Rik, Mccc2, Afg3l2, Bcl7b, Rps10, Cdk5rap3, Polr1c, Surf2, Mettl17, Skic8,
Ncbp2as2, Impdh2, Mrm1, Gk5, Ddx24, Kpna3, Apbb3, Npm3, Ube2q1, Tle6, Pip5k1c, Gm16677, Ak2, Fam98a, 1700064M15Rik, Nsa2, Ntn3, Endov, Eif2s2, Tagap1, Cct2, Cenpo, Comt, Atrx, Wdr70,
Vdac1, Rsad1, Erh, Gdpgp1, Clhc1, Hirip3, Dhx16, Luc7l, Arih2, Rbck1, Zfp408, Cops8, Gemin4, Tardbp, Sfxn1, Nfe2l1, Snx11, Zdhhc4, 1700034H15Rik, Kifc5b, Ccdc47, Vegfa, Ltap1, Polr1f, Zbtb44,
Nudt8, Orc5, Atraid, Rita1, Znrd2, Cnot4, Tmem147, Hexa, Snrnp35, Tcerg1, Extl2, Chst11, Rps6ka2, Las1l, Ndc1, Tatdn2, Cnbp, Eif6, Mars1, Cog5, Tmem120b, Rpl36, Grwd1, Pou2f1, Bag6,
Gm17801, Atp6v0c-ps2, Rpl18, Cherp, Igbp1, Metap1, Cep295, Riok1, Nup93, Sapcd1, AI506816, Mybbp1a, Scap, Ppp5c, Nat10, Mrpl19, Eif3d, Senp3, Ints4, Fastkd5, Mlxip, Hnrnpc, Gmfb, Zfp322a, Tomt,
Obi1, Pdcd2, Slc16a13, Txndc9, Mettl16, Cad, Hacd3, Chlsn, Ercc6, Rnf138, Rnf166, Gdf9, Snord12, Mapk8ip3, Tmem234, Gata1, Mtln, Tma16, Naa25, Ces2g, Dohh, Pih1d2, Fbl, Ubqln4, Drg2,
Rhobtb2, Vmp1, H2-T24, Pold2, Elp1, Pif1, Atf4, Utp18, Fv1, Ccdc134, Tkt, Nxt1, Acot2, Bzw2, Rps13, Lmf1, Use1, Tbcc, Ube2c, Ppcdc, Safb2, BC003331, Pter, Fam149b, Hypk,
BC051226, Nthl1, Zfp81, Pycr2, Slc10a3, Ddx41, Sphk2, Wdr36, Tsr2, Faap24, Thg1l, Hsd17b12, Cyb561d2, Shmt2, Dok4, Eps15l1, Rpl28, Tmed10, Ears2, Thoc1, Tial1, Asb13, Ndufa7, Manbal, Gm5643,
9530068E07Rik, Txnl4a, Kdm5c, Chtop, Exosc5, Clptm1l, Rlim, Usp4, Scfd2, Slc46a1, Kcnq1ot1, 1700030A11Rik, Gpr180, Gtf2h1, Brca2, Mtfp1, Scamp4, Snora17, Dhrs7b, Ccdc77, Zfp444, Zdhhc16, Sdad1, Dph5, Mknk1,
Rrs1, Trpc4ap, Cep63, Cdc123, Apex1, Dcaf4, Nfya, Rpl37, Nrros, Treml2, 6230400D17Rik, Gstcd, Ncbp2, Cln5, Art4, Mrpl2, Ccdc167, Slc9a8, Mrpl16, Alg13, Hoga1, Ubox5, Gsto1, Esf1, Clk2,
Prmt1, Snhg26, Aqp8, Mzt1, Rpl32, Xpo5, Nmt2, Pom121, Nucleolin, Nolc1, Tpr, Dnajc27, Morn5, Zswim8, Zfp87, Ctu1, Gm15708, Cfap119, Trub1, Mir1956, Fkbp5, Suclg1, Topors, Siah1b, Dhx33,
Ndufaf5, Cd48, Eif3k, Tex19.2, Gm10052, Nudcd3, Fbxw2, Snord55, Cby1, Nfs1, Ddx39b, Mif, Zfp472, Farsb, Tmppe, Oxld1, Cct8, Parp2, Scrn2, Tdp1, Mtrr, Pomp, Dnajc1, Lars1, Serp1,
Ttc33, Fkbp4, Nudcd2, Mat2a, Top3a, Fam174c, Fasn, Ccdc25, Thtpa, Srbd1, Usp10, Srpk1, Srm, Tubd1, Ezr, Slc38a9, Zfp595, Cdca7l, Nr6a1, Zfp51, BC056474, Nagpa, Gdpd1, Klf7, BC027231,
Pigl, Pim2, Snx18, Zfp428, Rbks, Lman2, Hyls1, Ino80e, Fam228b, 3110070M22Rik, Cebpz, Rnf40, Idh3g, Rps2, Serbp1, Mir219a-1, Bcap29, Zfp930, 2810001G20Rik, Lsm2, Ldah, Xrcc6, Tmub1, Lias, Mrps31,
Cnot8, Rpp38, Snord52, Ccnb1, Etv4, Parp1, Zfr2, Dusp12, Atad3a, Tmem167, Hnrnpul2, Adck5, Zfp280c, Zfp451, Phospho1, Mrps10, Septin1, Eprs1, Fahd1, Ceacam1, Aprt, Sema6b, Wdr46, Cdnf, Ewsr1,
Rps9, Uspl1, Sco2, Dcp2, Mdn1, Uxt, Acad11, Mir320, Slc12a9, 1600020E01Rik, 2810002D19Rik, Gspt1, Atic, Ankrd12, Rccd1, Rbm19, Ctps1, Galnt11, Bola1, Tmem97, Gna13, Trmt10a, Ric8a, Hemk2, 1700065D16Rik,
Ptpn2, Slc22a3, Ccdc180, Znhit6, Ptprs, Ap2m1, Ppp2r2a, Clpx, Psmb8, Pbld2, Ncaph, Rexo4, Coa7, Gmpr2, Ddx31, Zfp1006, Ticam1, Prkag2, Taf12, Smyd5, Mrpl12, Rpl7l1, Tmem11, Rlig1, Atad1,
9330151L19Rik, Lgals9, Nmnat3, Pcbd2, Lap3, 4930520O04Rik, Zgpat, Pdia3, Ift20, Hsd17b10, Pum3, A930005H10Rik, Rps6ka4, Dmac2l, Mir707, Arv1, Dym, Smndc1, Pla2g6, Txn1, Pola2, Abca3, Zfp747l1, Mblac2, St8sia4,
Mir1949, Platr4, Snhg9, Nifk, Nol9, Zfp266, Snord42b, Prr3, Mrps27, Atf6, Yrdc, Ndufs1, Qtrt1, Ddx39a, Fdx2, Srsf6, Kctd9, Top2a, Nfx1, Nmd3, Ece2, Aen, Mfsd2a, Spdyaos, Gm6787,
Afg2b, Mrpl22, Zfp759, Polh, Orc2, Ciao2a, Get3, Slc35h1, Mir1894, Tbc1d25, 4930578M01Rik, Saysd1, Chchd2l2, Klhl42, Arhgdig, Zdhhc3, Eif4h, Wdr89, 2310040G24Rik, Zfp457, Zcchc7, Thoc6, Slc25a16, Emc4, Phf7,
Nprl2, Rplp2, Tvp23b, Wdfy4, Fam120c, Rab11fip4os1, AI837181, Cox16, Rchy1, Pop7, Pkd1l3, Nudt5, Rhbdd3, Was, Ndufv2, Slc33a2, Ints2, Hmg20a, Dr1, Utp6, Eif1ad, Atrip, Snrpe, Ubl4a, Zcchc9,
Llph, Lig3, Ppp2r1a, Pyroxd1, Snhg17, Paics, Nit1, Bub1b, Mrpl36, Parl, Xpo4, Pycr3, Thada, Chchd4, Ndufb11, Spats2, Ccdc57, Mtx3, Hars1, Irak1bp1, Bckdha, Rad50, Cd68, Zfp764l1, Cpxm1,
Zfp729a, Polrmt, 3300005D01Rik, Snw1, Snord43, Ctsc, Hsf1, 2310061I04Rik, Rpl6, Ube2d-ps, Bnip1, Praf2, Psme3, Dbp, Pfdn6, Cr1l, Pitpnb, Jpx, Ube2q2, Stat3, Rmnd5b, Rpl26, 5830454E08Rik, Tsc2, Prorsd1,
Srrt, Nopchap1, 4931440P22Rik, Kti12, Mettl25b, Creg1, Pigg, Zfp672, Seh1l, Dxz4, Trmt1, Mphosph10, Mbd3, Ndufa1, Chst12, Mcts1, Zfp39, Afg2a, Mttp, Rpl38, Mapk8, Timcc, Zfp397, Msto1, Pdrg1,
Cahm, Telo2, Fam3a, Shc1, Slc39a13, Mims1, Qtrt2, Ssbp1, Fgf15, Prdm15, Srsf11, Atpsckmt, Hspbp1, Retsat, Parvg, Iars2, Cox10, Gtf2h4, Zfp281, Slc7a6os, Plcl2, Uqcc5, Suz12, Pla2g12a, Fam32a,
Abhd14a, Cyp20a1, Slc1a5, Cdc37, Ppid, C87436, Baz1a, Krr1, Esrra, Hdgf, Adat1, Nubp2, Vma12, Dlg1, Diablo, Zbtb14, Slirp, Rangap1, Mrpl52, Adissp, Erap1, Gdi2, Manf, Rpp14, Egln2,
Dctpp1, Arfrp1, BC003965, Fnbp4, Rpl9, Adamts17, Fsaf1, Rara, Scyl3, Tbl3, Rrp1, Timm44, Bysl, Vwa8, Lrrc73, Cyp4f41-ps, Pabpc1, Mars2, Dpm2, Dis3, Rpl19, Phf8, Vars2, Wdr74, Dbi,
Otub1, Dnase1l1, Nudt3, Airim, Rpf2, Smc1a, Minpp1, Hsph1, Ndufaf7, Rpl5, Wars2, Prps1l3, Tmem186, Nr0b2, Lrrc8a, Rbm3, Setdb1, Cryzl1, Zfp623, Imp3, Tmem217, Bms1, Mt1, Psmd7, Oaf,
Miip, Mitd1, Ddx27, Polr3h, Sh3gl1, Urb1, Chchd5, Rrp12, D16Ertd472e, Mrps17, Ddx21, Ccdc159, Tm9sf4, Eif5a, Rps11, Nup42, Ostf1, Nfic, Got1, Ifrd2, Tpp2, Mad2l1, Zfp809, Rab3gap2, Slc7a5,
Gdap2, Miga2, Nol12, Atpaf2, Wdr41, Ppib, Riox2, Tmem203, Pdxk, Higd2a, Pabir2, Nudt6, Selenow, Polr1g, Elovl1, Ipo7, Jtb, Rpl23a, Srrm2, Ube3d, C2cd2l, Gpt2, Mrps18a
